Compounds and their targets, Probes & Drugs
Organism: Homo sapiens

PD216555: CRBN (cellular pActivity 7.36); BRD4 (cellular pActivity 7.89); DDB1 (cellular pActivity 7.37)
PD141263: CRBN (cellular pActivity 7.36); BRD9 (cellular pActivity 7.72)
EM12-SO2Im: CRBN (cellular pActivity 7.38)
PD216553: CRBN (cellular pActivity 7.39); DDB1 (cellular pActivity 7.39); BRD4 (cellular pActivity 8.64)
WIZ degrader 8: CRBN (cellular pActivity 7.4); WIZ (cellular pActivity 7.4)
PD216567: CRBN (cellular pActivity 7.42); DDB1 (cellular pActivity 7.23)
PD141995: CRBN (cellular pActivity 7.43)
PD216559: CRBN (cellular pActivity 7.43); DDB1 (cellular pActivity 7.43); BRD4 (cellular pActivity 9.15)
PD216557: CRBN (cellular pActivity 7.44); DDB1 (cellular pActivity 7.44); BRD4 (cellular pActivity 8.74)
PD215275: CRBN (cellular pActivity 7.46); GSPT1 (cellular pActivity 7.46)
PD140984: CRBN (cellular pActivity 7.48)
SJPYT-195: CRBN (cellular pActivity 7.51); DDB1 (cellular pActivity 7.51)
DAS-5-oCRBN: CRBN (cellular pActivity 7.52)
dTAG-7: CRBN (cellular pActivity 7.52); FKBP1A (cellular pActivity 7.16)
PROTAC GPX4 degrader-1: CRBN (cellular pActivity 7.52); GPX4 (cellular pActivity 7.52)
TD-759: CRBN (cellular pActivity 7.54)
PD238657: CRBN (cellular pActivity 7.57)
PD215868: CRBN (cellular pActivity 7.57); ITK (cellular pActivity 7.57)
PD237898: CRBN (cellular pActivity 7.58)
PD238361: CRBN (cellular pActivity 7.62)
PD238366: CRBN (cellular pActivity 7.62)
SJPYT-229: CRBN (cellular pActivity 7.62); DDB1 (cellular pActivity 7.62)
PD238653: CRBN (cellular pActivity 7.64)
SJPYT-228: CRBN (cellular pActivity 7.64); DDB1 (cellular pActivity 7.64)
KTX-582: CRBN (cellular pActivity 7.68); IRAK4 (cellular pActivity 9.2)
TD-165: CRBN (cellular pActivity 7.69)
dTAG-48: CRBN (cellular pActivity 7.75); FKBP1A (cellular pActivity 9.46)
SJPYT-220: CRBN (cellular pActivity 7.77); DDB1 (cellular pActivity 7.77)
PD141260: CRBN (cellular pActivity 7.8); BRD9 (cellular pActivity 7.9)
SJPYT-219: CRBN (cellular pActivity 7.82); DDB1 (cellular pActivity 7.82)
PD173234: CRBN (cellular pActivity 7.82); JAK2 (cellular pActivity 7.82)
SJPYT-216: CRBN (cellular pActivity 7.85); DDB1 (cellular pActivity 7.85)
PD141253: CRBN (cellular pActivity 7.95); BRD4 (cellular pActivity 5.77); BRD9 (cellular pActivity 7.91)
SJPYT-217: CRBN (cellular pActivity 7.96); DDB1 (cellular pActivity 7.96)
PD237908: CRBN (cellular pActivity 8.0)
PD215890: CRBN (cellular pActivity 8.0); ITK (cellular pActivity 8.0)
NRX-0492: CRBN (cellular pActivity 8.05); BTK (cellular pActivity 9.31)
PD238351: CRBN (cellular pActivity 8.22); IKZF2 (cellular pActivity 8.22); CSNK1A1 (cellular pActivity 9.0)
PD238573: CRBN (cellular pActivity 8.22); IKZF2 (cellular pActivity 8.22); CSNK1A1 (cellular pActivity 9.0)
PD238576: CRBN (cellular pActivity 8.22); IKZF2 (cellular pActivity 8.22); CSNK1A1 (cellular pActivity 9.0)
